Therapeutic Target Database, patented-recorded target

Drugs by highest clinical status
Patented: BDBM50379214 (inhibitor); US8481733, 95 (inhibitor); US8481733, 106 (inhibitor); US8481733, 118 (inhibitor)
Investigative: PMID17280833C30 (inhibitor)

Function: Non-receptor tyrosine-protein and serine/threonine-protein kinase that is implicated in cell spreading and migration, cell survival, cell growth and proliferation. Transduces extracellular signals to cytosolic and nuclear effectors. Phosphorylates AKT1, AR, MCF2, WASL and WWOX. Implicated in trafficking and clathrin-mediated endocytosis through binding to epidermal growth factor receptor (EGFR) and clathrin. Binds to both poly- and mono-ubiquitin and regulates ligand-induced degradation of EGFR, thereby contributing to the accumulation of EGFR at the limiting membrane of early endosomes. Downstream effector of CDC42 which mediates CDC42-dependent cell migration via phosphorylation of BCAR1. May be involved both in adult synaptic function and plasticity and in brain development. Activates AKT1 by phosphorylating it on 'Tyr-176'. Phosphorylates AR on 'Tyr-267' and 'Tyr-363' thereby promoting its recruitment to androgen-responsive enhancers (AREs). Phosphorylates WWOX on 'Tyr-287'. Phosphorylates MCF2, thereby enhancing its activity as a guanine nucleotide exchange factor (GEF) toward Rho family proteins. Contributes to the control of AXL receptor levels. Confers metastatic properties on cancer cells and promotes tumor growth by negatively regulating tumor suppressor such as WWOX and positively regulating pro-survival factors such as AKT1 and AR. Phosphorylates WASP.
EC number: EC 2.7.10.2
Class: Kinase
Synonyms: Tyrosine kinase non-receptor protein 2; ACK1; ACK-1
Gene: TNK2
Target: Activated CDC42 kinase 1 (ACK-1)
